Organism: Homo sapiens
Source: ChEA3, GTEx co-expression library
Content: the 300 genes whose expression follows the factor's most closely across GTEx samples

Co-expressed genes (300):
SKI, SLC26A10P, MECP2, SEPTIN7P2, EZH1, LRCH1, PCDHB18P, SSBP2, CRTC3, TERF1, TNRC6C, KIAA1614, EPC2, NXPH3, ZFP2, GARNL3, FOXJ2, PHF2, ZNF250, KMT2A, HDX, BICRAL, ZNF333, TMSB15B, AKT3,
TRIM3, ILKAP, LINC01772, TOB2, ZNF532, ARHGEF25, NRIP2, KLHL26, WAC, CDKN1B, MCAM, VAMP4, MAB21L1, DIXDC1, RUNX1T1, CBX7, CROCCP3, ZNF461, EPC1, ZNF362, PTCHD1, ZFPM2, PCIF1, SPEN, COL13A1,
ARHGEF17, SKOR1, SBDSP1, PCDHB6, SETBP1, THUMPD2, PCDHB9, ARVCF, ZBED8, NPR2, CWF19L2, LRCH3, LINC02145, RBFOX2, SLC24A5, INPP5B, UBAP1L, ZNF568, MRGPRF-AS1, PDE6C, LETR1, POU2F1, NTF3, ADAMTS9-AS2, LINC00304,
FRY, ANKRD6, SSBP3-AS1, PCDHB10, ZNF781, PCDHB12, FOXN3, RSF1, POU6F1, ZNF767P, NPIPA2, CSPG4, MOB2, ZNF343, ZNF446, RUSC2, ZCCHC18, KLHDC1, PLCB4, PRANCR, ZNF286B, TRDMT1, ZNF615, ARMC8, ADIRF,
TASP1, LIFR-AS1, ATF7, EXOSC10, DENND6A, LDLRAD2, CERS5, DIP2C, MICAL2, CASP12, GSS, FBXO31, ERC1, TXNDC16, FHL5, TULP3, ATP8B2, WTIP, ZNF337, ADARB1, HNRNPA1L2, MEF2D, MPDU1, LMOD1, BCLAF3,
RNF146, TRPC1, SFXN3, DSTN, ZNF251, ZNF790-AS1, IGSF9B, ZNF620, ARHGEF7, KANSL1L, HECTD2, SELENOM, EMSY, ZNF704, FBXL3, TAGLN, MICAL3, FLNA, ZSCAN26, ZNF500, NGDN, PCDHB14, CRYZL1, TRAF3IP2-AS1, FGFR1,
MTCL2, ZFP37, NRN1L, RNF180, CCNI, RASL12, CNTN4, LRCH2, UBA2, TRMT10B, ZBTB8A, ZNF566, ZBTB10, FGF13-AS1, RFXAP, TUFM, TLE2, PDZRN4, SUN1, DAB2IP, PLD5, NPIPA1, LIN52, MAP3K12, AJM1,
GPATCH1, RTL5, PPP1CA, PKD1, UBE2I, NRF1, ZNF347, KIAA1328, ASH1L, NFIA, ZBTB4, TNS1, ACD, LINC01139, CZIB, NTRK3, CCDC107, EN2, BICD1, ZNF25, TTC32, COL14A1, SENP7, PCBP4, RPRD2,
MUTYH, PDE1A, ARHGEF10L, RIMKLB, ZNF660, CEP120, SHF, ACTA2, CCDC66, UNCX, TAS2R14, RBFADN, PCDHB4, PRRT2, CNPY1, FAM66C, PRUNE2, PER3, MRGPRD, SPEG, SRGAP2B, EBF1, MTCL1, BARHL2, ZNF521,
ZNF136, TMBIM6, AAGAB, PRR35, NRXN3, ZNF7, ITPR1, TPM2, TCF7L1, ZIC2, MBD5, CALCOCO1, ZFP28, TRABD2B, MYL9, ZNF71, PPP1R14A, CACNA1A, SMAD9, YPEL2, SUN2, ZNF727, KLF9, JAK2, ZFHX3,
ALS2, POLR3F, TLX3, SETMAR, TMC2, PCDHB7, CEP68, CLK4, KMT2E, FTX, MPDZ, MED13L, LINC02054, TCEAL1, CRTAM, HEY2, SLC35F4, CPED1, ROCK1, BBS7, SPIN3, ZNF420, BARHL1, FBXO42, USP45,
OXCT1-AS1, CEP295, THAP3, RERGL, RNASEH2C, TMEM9B, TMEM72-AS1, RRAS, GSR, TMCO1, PGBD1, INPP5A, TFAP2E, MXI1, KCNK9, ZNF519, RGS11, CCDC175, ZNF549, TRIM14, WSCD2, CNTLN, PRELID3A, MCF2L, ADAM20P1

Transcription factor: ZNF34 (zinc finger protein 34)
